# phosphatidylserine binding

Organism: Gallus gallus
Source: Gene Ontology annotations
Aspect: molecular function
Evidence codes: IBA biological aspect of ancestor; IEA electronic annotation; ISS sequence or structural similarity

Binding to phosphatidylserine, a class of glycophospholipids in which a phosphatidyl group is esterified to the hydroxyl group of L-serine.

Genes annotated directly (3):
- RPE65 (RPE65, retinoid isomerohydrolase): enables, ISS
- PLEKHN1 (pleckstrin homology domain containing, family N member 1): enables, IBA; IEA
- MFGE8 (milk fat globule EGF and factor V/VIII domain containing): enables, IBA; IEA

Genes annotated directly: enables, IEA (16):
- A0A8V0XYT9
- A0A8V0YRI6
- APPL2 (adaptor protein, phosphotyrosine interacting with PH domain and leucine zipper 2)
- C1QA (complement C1q A chain)
- CPNE1 (copine 1)
- GAS6 (growth arrest specific 6)
- GRAMD1B (GRAM domain containing 1B)
- HSPA8 (heat shock protein family A (Hsp70) member 8)
- OSBPL10 (oxysterol binding protein like 10)
- OSBPL5 (oxysterol binding protein like 5)
- OSBPL8 (oxysterol binding protein like 8)
- PRKCDBP (protein kinase C delta binding protein)
- SCARB2 (scavenger receptor class B member 2)
- SMPD3 (sphingomyelin phosphodiesterase 3)
- SYT9 (synaptotagmin IX)
- THBS1 (thrombospondin 1)

Genes annotated directly: enables, IBA (11):
GAP43, GSDMA, TIMD4, ANXA5, ANXA1, ANXA10, ANXA6, HAVCR, ANXA7, ANXA11, ANXA2

Identifier: GO:0001786
Parent terms: is a phospholipid binding; is a anion binding; is a modified amino acid binding
